Compounds and their targets, DrugCentral
Organism: Aspergillus niger

migalastat: Alpha-galactosidase C (aglC; pIC50 5.74; enzyme)
miglitol: Alpha-glucosidase (aglA; pIC50 4.24; enzyme)
